Organism: Homo sapiens
Source: DSigDB
Evidence: text mining of abstracts

Genes named with it (4):
- CASP3 (caspase 3): PMID 23609055, 21496182, 21241418, 22213339, 21496890, 23686785
- DAND5 (DAN domain BMP antagonist family member 5): PMID 22536857, 21557719, 21557719, 20086170, 24030139, 22725697
- ELF3 (E74 like ETS transcription factor 3): PMID 24030139, 23609055, 21131823, 21241418, 22213339, 21496890
- SP3 (Sp3 transcription factor): PMID 22725697, 21197621, 19851711, 22815231, 21496890, 23670891

Compound: tolfenamic acid
